# regulation of phenotypic switching (GO:1900239)

Organism: Mus musculus
Source: miEAA, GO Annotations mature

microRNAs (3):
mmu-miR-143-3p, mmu-miR-145a-5p, mmu-miR-199b-5p
